Set: pacs1
Organism: Homo sapiens
Source: Harmonizome dataset GeneRIF Biological Term Annotations
Set type: biological term
Association: gene-biological term associations from literature-supported statements describing functions of genes
Measurement: association by literature curation
phosphofurin acidic cluster sorting protein 1. This gene encodes a protein with a putative role in the localization of trans-Golgi network (TGN) membrane proteins. Mouse and rat homologs have been identified and studies of the homologous rat protein indicate a role in directing TGN localization of furin by binding to the protease's phosphorylated cytosolic domain. In addition, the human protein plays a role in HIV-1 Nef-mediated downregulation of cell surface MHC-I molecules to the TGN, thereby enabling HIV-1 to escape immune surveillance. [provided by RefSeq, Jul 2008] (NCBI Entrez Gene Database, 55690)

Genes (8):
- ARF6 (ARF GTPase 6)
- PACS1 (phosphofurin acidic cluster sorting protein 1)
- PACS2 (phosphofurin acidic cluster sorting protein 2)
- GGA3 (golgi associated, gamma adaptin ear containing, ARF binding protein 3)
- CSNK2A1 (casein kinase 2 alpha 1)
- NPHP1 (nephrocystin 1)
- IGF2R (insulin like growth factor 2 receptor)
- SORL1 (sortilin related receptor 1)
